# KAR4 (Kar4p)

Organism: Saccharomyces cerevisiae
Source: TFLink, small-scale evidence

Targets (1):
- KAR3 (Kar3p): electrophoretic mobility shift assay,northern blot,western blot [Yeastract]; PMID 8754797, 17101777, 24170807
